Transcription factor: MBD2 (methyl-CpG binding domain protein 2)
Species: Homo sapiens
Database: ChEA3 tissue library, liver
Content: genes co-expressed with the factor in samples of this tissue

Co-expressed genes (300):
TSKS, ZFP69, AC008074.1, EBF3, TDRD3, RBAK-RBAKDN, CD200R1, LARP7, INMT-MINDY4, AURKC, RNF130, EIF1P7, BRINP2, GOLGA5, RP3-369A17.6, CTC-260E6.2, RP11-483E23.7, C4BPA, AC006989.2, CSNK1A1P1, C9orf43, RALBP1, CATSPER3, ZNF572, RP11-483E23.5,
RP11-42I10.3, RP11-521F1.1, VN1R36P, AC023274.6, GAPDHP17, ZNF519P2, CH17-132F21.4, RP11-380N8.6, ABC9-43961700F1.1, AC004866.1, AC005042.1, AC006133.3, AC006499.9, AC007322.5, AC008622.1, AC008641.1, AC009121.1, LINC03052, AC010086.5, AC010154.2, AC010518.3, AC011380.1, AC012363.1, AC015818.6, AC016734.1,
AC018902.1, AC022210.1, AC023274.4, AC026449.1, AC027124.3, AC055866.1, AC063956.1, AC063956.2, AC069157.1, AC069499.1, AC073130.2, AC091304.1, AC098784.1, AC104581.1, AC105009.1, AC107399.1, AC126407.1, AC137675.1, AF196972.10, AL049872.1, AL135842.1, AL138751.1, AL158839.1, AL162426.1, AL356135.1,
AP001888.1, BPY2DP, CDY11P, CDY12P, CDY13P, CDY14P, CDY17P, CDY23P, CDY2B, CDY3P, CDY5P, CDY8P, CDY9P, CH17-184J24.2, CH17-184J24.3, CH17-184J24.4, CH17-184J24.5, CH17-220P3.1, CH17-220P3.2, CH17-220P3.3, CH17-223I5.10, CH17-223I5.7, CHEK2P4, COTL1P2, CR759815.1,
CR847794.1, CT476828.15, CT476828.7, CT476828.8, CTD-2031P19.4, CTD-2526L21.2, CTD-3093M3.1, CTD-3216D2.4, DASS-23B5.2, DASS-397D15.5, DEFB108A, DEFB114, DLGAP5P1, DNAJC19P2, DNAJC19P3, DUX4L1, DUX4L2, DUX4L21, DUX4L3, DUX4L5, DUX4L6, FABP5P13, FAM90A22, FCF1P9, GU182339.6,
GU182343.5, GU182353.5, GU182354.3, GU182354.5, GU182355.5, GU182358.3, HCG19P, HLA-N, HSFY6P, HSFY7P, HSFY8P, IGHD1-1, IGHD1-14, IGHD1-20, IGHD1-26, IGHD1-7, IGHD1OR15-1A, IGHD1OR15-1B, IGHD2-21, IGHD2OR15-2A, IGHD2OR15-2B, IGHD3OR15-3A, IGHD3OR15-3B, IGHD4-11, IGHD4-17,
IGHD4-23, IGHD4-4, IGHD4OR15-4A, IGHD4OR15-4B, IGHD5-12, IGHD5-18, IGHD5-24, IGHD5-5, IGHD5OR15-5A, IGHD5OR15-5B, IGHD6-13, IGHD6-19, IGHD6-25, IGHD6-6, IGHD7-27, IGHV1OR16-2, IGHVII-15-1, IGHVII-62-1, IGHVII-65-1, IGHVIII-22-2, IGHVIII-5-1, IGHVIII-67-2, IGKV2D-19, IGKV2D-36, IGKV3D-34,
IGLV3-31, IGLVI-42, IGLVVII-41-1, KB-1582A10.2, KRT18P53, KRTAP9-10P, KSR1P1, LL22NC03-23C6.15, MICG, MRPS16P3, MTCO1P56, MTCO2P3, MTND1P1, MTND2P3, MTND3P3, MTND4LP19, MTND6P1, NDUFA5P7, NEK4P1, NMTRS-TGA3-1, OR11H2, OR1M4P, OR2N1P, OR2U2P, OR4A42P,
OR4K13, OR51C4P, OR8I1P, PNPLA4P1, PRAMEF29P, RAB9AP5, RBBP4P6, RBMY2KP, REXO1L10P, REXO1L6P, REXO1L9P, RP1-169P22.2, RP1-37N7.7, RP1-66C13.2, RP11-100N3.2, RP11-105L10.1, RP11-109F19.1, RP11-121C1.1, RP11-1236K1.11, RP11-1437A8.2, RP11-144A16.5, RP11-145M9.2, RP11-157B13.1, RP11-157B13.10, RP11-157B13.14,
RP11-157F24.1, RP11-163O19.11, RP11-183E24.1, RP11-185J20.2, RP11-1O2.2, RP11-21I4.4, RP11-23E10.5, RP11-241N4.2, RP11-248E9.4, RP11-289I10.3, RP11-296L20.1, RP11-31A23.1, RP11-324E6.8, RP11-32B5.4, RP11-332E19.1, RP11-344N17.13, RP11-344N17.2, RP11-359P14.3, RP11-373F14.1, RP11-37O16.8, RP11-390C19.1, RP11-395E19.5, RP11-404J24.1, RP11-421H10.2, RP11-432M8.4,
RP11-435I10.6, RP11-441G8.1, RP11-450H5.3, RP11-463J7.1, RP11-467N20.6, RP11-467N20.8, RP11-475F14.1, RP11-483E23.12, RP11-485B17.9, RP11-500K19.2, RP11-529A4.10, RP11-529J17.5, RP11-52B19.8, RP11-534P19.1, RP11-536C10.22, RP11-536P16.11, RP11-536P16.3, RP11-539D10.1, RP11-552E4.4, RP11-552J9.13, RP11-567B20.1, RP11-586K12.5, RP11-586K12.7, RP11-627K11.5, RP11-716D19.1,
RP11-726G23.6, RP11-726G23.8, RP11-733D4.2, RP11-762J3.1, RP11-932O9.3, RP3-491M17.1, RP4-655C5.7, RP5-1014O16.9, RP5-1108M17.5, RP5-1174J21.1, RP5-824H1.1, RP5-945F2.1, RP5-998N21.3, RP6-166C19.17, RP6-166C19.18, RP6-166C19.20, RP6-166C19.23, RPL41P1, RPL41P5, SLC25A1P2, SNRPGP7, SNX3P1Y, SPDYE13, SURF6P1, ELOCP11
